Gene list: SWE1
Species: Saccharomyces cerevisiae
Database: YeastEnrichr library PPI Hubs BioGRID 2018
Set type: interaction partners of the named gene

Genes (167):
ABP140, AHC1, AIM21, ALY2, APP1, ARC1, ARP8, ATG18, BDF2, BEM1, BIK1, BNA5, BUD14, BUD21, BUD4, CAP2, CCR4, CDC123, CDC14, CDC24, CDC28, CDC31, CDC34, CDC5, CHS1,
CHS7, CKA2, CKB1, CKS1, CLA4, CLB2, CLC1, CMD1, COP1, COY1, CRZ1, CTI6, DDR48, DGR2, DHH1, DIB1, DRE2, DRS1, EAF6, EDE1, ELF1, ENV7, ERB1, ESBP6, FPS1,
FRT2, GAL83, GLC7, GLO3, HAT1, HDA2, HEK2, HIF1, HSC82, HSL7, HSP82, HSP90AA1, HTB1, IMH1, IRC5, ISW1, IVY1, IWR1, JJJ1, KCC4, KEL1, KEL2, KIN1, KIN2, KIN3,
KXD1, LEO1, LFT1, LIN1, LOA1, MDR1, MET12, MET2, MET30, MFA2, MIG2, MLC1, MPT5, MRX3, MYO2, NDL1, NOP53, NSG1, NSR1, OMS1, ORM1, ORM2, PAH1, PEP8, PET309,
PFK1, PFK2, PFK26, PPH21, PPH22, PRS1, PTH2, PTP1, PTR3, RAS1, RCI37, RGD3, RIM4, RPA43, RPL40A, RPL40B, RPL4A, RTT106, SCT1, SDS23, SEC2, SEC63, SEH1, SFK1, SKP1,
SKT5, SLX8, SPC110, SPC29, SPC42, SPC72, SPR3, SPT16, SPT8, SRP40, SSF2, SSN2, SUB1, SUN4, SVF1, SWC5, TAF12, TPO1, TRM112, TRP3, TRZ1, TYE7, UBA4, UBC8, UBP10,
UBP15, UBX5, URN1, USB1, UTP25, VID27, VPS29, VPS35, WHI3, YAT2, YER079W, YGR017W, YGR153W, YLR125W, YME1, YNG2, YPT10
